GO term: cardiolipin synthase (CMP-forming) activity
Species: Macaca mulatta
Database: Gene Ontology annotations
Description: Catalysis of the reaction: a CDP-1,2-diacyl-sn-glycerol + a 1,2-diacyl-sn-glycero-3-phospho-(1'-sn-glycerol) = a cardiolipin + CMP + H+.
Identifier: GO:0043337
Synonyms: CDP-diacylglycerol-phosphatidylglycerol phosphatidyltransferase activity
Parent terms: is a phosphatidyltransferase activity
Aspect: molecular function
Evidence codes: IEA electronic annotation

Genes annotated directly (2):
- CRLS1 (cardiolipin synthase 1): enables, IEA
- MCM8 (minichromosome maintenance 8 homologous recombination repair factor): enables, IEA
